Organism: Homo sapiens
Source: Harmonizome dataset Pathway Commons Protein-Protein Interactions
Set type: interacting protein
Association: protein-protein associations from low-throughput or high-throughput protein-protein interaction data
Measurement: association by data aggregation

Genes (1532):
RNPS1, RPL36, RDX, SPIN1, RPL11, NONO, DDX27, GRWD1, CUL1, EEF1B2, FLNB, EIF3H, EEF1A2, HP1BP3, DLAT, TARS2, MTHFD1, RPL28, PFKFB3, HEXIM2, PPP3CB, MAT2A, SHROOM3, DNAJC9, S100A9,
MRPS7, USP10, SREK1, KEAP1, NSUN2, RPL19, LTV1, VIM, FARP1, HNRNPUL2, RPS4Y2, KBTBD6, AGO2, LMNA, CBX3, TECR, DNM1, AIMP1, IGHG2, MARK3, CMAS, CSNK2A2, RPL29, U2SURP, POLDIP3,
MAP3K7, PRPF4, LRRC59, SNRPA, SPOUT1, RPA2, PKM, SAMHD1, SDAD1, MRPS28, JUP, CYP2C8, CPSF3, NELFE, EIF2S3, PRRC2A, DDX1, DOK7, ATP5F1B, POLG2, PIP4K2A, DDB2, WBP2, FTO, GEMIN5,
ZFP91, CLTB, HLA-B, LSM12, PEG3, CTPS1, KRT6A, CKAP5, POP5, IGF2BP1, ASPH, PAIP2, HNF4A, PNPLA6, PRPF3, PSME3, NOB1, PTRH2, LARS1, COLGALT1, RPL32, PARP1, RPS8, LLGL1, PNO1,
ATXN2L, DYNLL2, SOX15, SF3B4, C19orf53, LSM2, RPS9, RPL27A, IQGAP1, IRS4, POLR1B, EIF3K, DYNC1LI1, PRKAR1A, AKAP8, RBM27, DDX50, GNL3, ILF2, SLK, CYP4Z2P, GNL2, MYH14, NIPSNAP1, PDCD6IP,
CSTF1, MED17, POLR2I, LIMA1, SFPQ, NELFCD, GTF3C4, PBXIP1, TUBGCP3, AKAP8L, ADD3, MOGS, ESR2, TUBG1, EIF2S1, TRIM28, GABARAPL2, GTF3C5, CPSF7, EIF6, SPINDOC, HNRNPL, SUMO2, CALR, SEC61A1,
DDX17, PSMB1, SRPK2, ATP5F1A, MAP7D1, XPA, PRKCI, DLST, RPL5, ALDH2, DHX36, SF3A3, HSD17B4, RPL35, C8orf33, KRT2, PRDX1, P4HB, TNKS, CTSD, TUFM, TCP1, PABPN1, NOP10, HEXIM1,
MYL12B, SNRPD3, DDX39B, DHX30, FGFBP1, UBE2L3, GTPBP4, ALDH1B1, RPS13, UNC80, SF3A2, POLD3, H1-5, RPL14, HADHA, KRT9, PHKA2, GMPS, ARG1, KRT75, GYG1, CAPZA1, PRMT1, H4C6, FUS,
SSBP1, RBM4, HNRNPA0, LRPPRC, NBR1, MRPS18C, CHTF18, COXFA4, TFG, RPS18, CCDC124, NUP214, RBM15, HSPA4L, RPL37, TUBA4A, KPNA2, FAM91A1, MCM3, UTP3, RPS2, ARHGEF2, MAP1A, ATP5PO, PSMD2,
DLD, HSPA6, LGALS7B, SYCP2, NOS2, TFB2M, ACACA, HNRNPM, RPS26, CBR3, MRPS2, CSN2, RBM19, SNRPE, YWHAH, EIF4E, HMGB3, NELFB, PAIP1, NSMAF, PEG10, STRAP, GCN1, S100A8, KRT13,
YBX3, DHX8, RBM3, PTPN23, RFC2, COPS5, AUH, CSE1L, ATP5F1C, GM2A, RFC1, RPS19BP1, LAS1L, NUCLEOLIN, HNRNPH2, WEE1, CLTC, PRDX3, SNRPD2, RGS3, CHTOP, CAT, RUVBL1, RAD50, LSM14B,
EIF3F, YTHDC2, POLB, UTP14A, SF3B1, AP2A2, SUMO1, NEFH, NUDT21, POLD1, IPO5, RPS21, FAU, SFN, SSR4, EXOSC5, RPL34, MRPS16, ZNF510, H1-1, CHLSN, PSMA6, ANXA7, CHERP, DNAJA1,
OGDH, TTBK2, KCNAB1, MRPL16, CDK2, HTR7, LANCL1, SPCS3, LSM3, CELF1, RPS27L, H2BC17, NAP1L4, PHGDH, RPL24, FOS, POLR3A, QPCT, THRAP3, SRP9, MYO1B, ALYREF, PRKAR2A, ACTC1, SRRM2,
SMURF1, ZRANB2, ESYT2, LRP11, MED4, KCTD12, TDRD5, MYH10, MRPS18B, RPL15, PPA1, F8, MICU1, MTFMT, RANBP9, RPL26, TRMT2A, ARF1, H2BC13, DCD, CPSF2, RCBTB1, UFL1, MRPS27, ZSWIM9,
GSTP1, RTCB, RAVER1, CANX, SEC23B, ESF1, GAR1, XRN2, MTREX, CUL5, BUD31, SPTAN1, TJP2, CAPZB, MRPS31, PRP4K, NOC2L, HSPA5, RARS1, AP2M1, TUBA1A, GVINP1, RPL22, LYZ, GTF3C3,
RPS15, NFATC2IP, EMG1, SCAF4, RPL10, HYOU1, DGKZ, LLGL2, CDC37L1, BAIAP2L1, MRPS23, USP39, GART, HNRNPF, KRT35, EXOSC9, NOC3L, LDHB, PTBP3, DSP, PHF3, VSIG8, SLC25A5, H1-4, CNP,
RAB1A, PSMD12, PCNA, DUS3L, RPL23, PPP1R10, PCCA, KIF26A, COL17A1, COIL, SLC1A3, COPRS, ALDOC, KRT71, S100A2, AAMP, SRSF7, HNRNPDL, PRPF31, TRIM41, TOE1, AFDN, RPL3, EIF5A, STK31,
LACTB, MTDH, HNRNPA1, TEX10, LRP1B, TIMM50, PRPF19, SERPINB4, MARCKS, PCCB, PPIL4, HNRNPR, DGKE, MYO1C, AKAP1, RBM26, ZC3HAV1, CLPB, CBS, LSG1, NKAP, SAG, EIF3G, TUBB2A, WDFY3,
GAPDH, NUDT1, SMARCB1, NIP7, ERI1, GARS1, SMN2, MAP1B, PEF1, CTCF, HSPA4, SAFB, ENO1, PAN2, SLC25A13, NKTR, AHNAK, HSPE1, XRCC6, TRAP1, DDB1, UBN1, CLTA, MTHFD1L, UPF1,
HTATSF1, MCM7, ISY1, GLUD1, PLOD1, FUBP3, IMP3, RCN2, RFC4, XRCC5, A1CF, SYNCRIP, PSMC3, POLR3D, DDX42, MPRIP, SLIRP, LSM1, PPP2R1A, RBBP6, PDXK, AIMP2, EIF2AK2, ATP5MG, WDR6,
SPG7, MRPS35, LARP1, SERPINH1, MRPS17, VDAC2, POLR3C, FAM120A, HNRNPAB, KARS1, HACD3, HSD17B10, CAPZA2, SRP14, SEPTIN7, SNRNP70, TBC1D2B, LRRC47, DDX3X, FTSJ3, PECR, SLC25A6, RRP1B, BOLA2, CIRBP,
PDF, ACOX1, KRT4, RPS24, PPP2R2B, RPS5, EZR, KMT5C, RPL21, SNRPF, ECH1, BMS1, ANKFY1, ADD1, NIF3L1, RBM42, TF, RPLP2, CSTA, EIF4A1, TUBA8, ZNF638, NCOA3, MYH4, PRDX6,
IGF2BP3, MARK2, LYAR, BAG2, WBP4, HPSE, BRIX1, YAE1, LUC7L3, EWSR1, RNF2, MRM1, ATR, CCDC86, DHRS2, CSDE1, DBN1, SERPINB3, PELP1, ASCC2, RPS3A, PARN, RPS4X, TJP1, RBMX,
PPIG, PAICS, NELFA, SRSF1, NAA38, EPB41, PDHB, SF3A1, GLA, PRDX4, STRBP, BANF1, TBC1D15, PPP1R12A, FLG2, CAD, WDR5, CKB, RASSF5, FMR1, TSR1, MAPK1, H3-3A, CSTB, RBM34,
RBM15B, G3BP2, H2AX, ACLY, FAR1, BCAS2, DARS1, CCDC88C, NFKB1, EIF3I, DIS3, U2AF1, NXF1, SUPV3L1, H2BC21, MYH13, FLNC, CDC5L, DNAJB6, IMPDH2, SF3B3, PACS1, TXN, WDR11, NOA1,
APLP1, GTF2I, SGPL1, RPS15A, DSG4, CSNK2A1, EPPK1, MOB1A, FN1, CDK7, CEP57, PWP1, MGME1, RPL12, KCNH2, PRRC2C, NOP56, TRMT6, NUP93, KRT27, RAD21, CCT8, PURB, DDX18, ROCK1,
PURA, TP53, PDIA3, YWHAB, TPM3, COBLL1, SF3B5, DNAJC13, TPR, DGAT2L7P, CSNK1A1, SEC24A, RASSF1, STAT1, HS2ST1, RAB33B, IQGAP2, UBE2D2, PSPC1, RPL8, NEK9, MRPS9, MDM2, PRDX2, CSNK1A1L,
API5, SND1, SERPINB2, POF1B, HNRNPCL1, TNRC6B, XRCC1, ATP1A1, TCOF1, RPS25, HNRNPH3, TGM3, TUBB6, POLRMT, CAVIN1, NUDC, UTP23, RBM4B, DHX16, RAB39A, RBBP4, FOXK1, ASF1A, ATG7, NCBP1,
SRSF11, POLR2E, ENO2, MYO1D, SMARCC1, HMGB2, EPS15L1, KRT10, HNRNPA3, TAF15, MPHOSPH10, NARS1, PIP, RPS27, KRT24, APOBEC3B, LAD1, PRPF39, CPSF1, TMC1, GTF2E2, HMGB1, SNRNP200, RPP30, ACTA1,
SEC24B, SEMG2, GPC6, MRPS14, CTNND1, AGBL1, CLINT1, PHB2, HSPA8, EEF2, CRKL, EIF3A, ZC3H14, AGO1, DPY30, AMPD1, DECR1, IRGQ, KRT6C, DKC1, PKP1, MRPS22, HSP90AB2P, ELAVL1, CAPNS1,
G3BP1, CCAR1, AHSA1, DNAJB5, ATP5PD, CAVIN3, LIN7A, ATG4A, NCOA5, MRPL41, NOLC1, FOXK2, ARPC5L, CDK13, NIPSNAP2, EPB41L3, SRSF5, CACYBP, SET, TSLIG3A, H1-3, LRRC15, DDX28, NEK1, FUBP1,
MYH1, ATG16L1, EEF1A1, MRPL40, SEC23A, TBL2, EEF1D, DOK1, NPLOC4, RPS11, PPM1A, SPATS2L, RBM17, FYCO1, CPT1A, PEBP1, PLS3, MAP4, DDX55, POLR1A, SDC3, GSN, MRPS12, APEX1, FNIP1,
ARHGAP21, MAP1S, EXOSC10, RAB15, KRT5, DDX47, HADHB, CPSF6, NOM1, CTNNA1, GUF1, HMGA1, DDX56, EIF2A, FXR1, EIF3L, PRPF8, GPKOW, LARP4, DNAJC10, SPTBN1, DAP3, CHD4, MARS1, CARM1,
PPRC1, EIF5, EPB41L1, DTYMK, VCAM1, KIF2A, DDX3Y, NUFIP2, PABPC3, H2AZ2, CUL3, ANXA2, RPL36A, SCYL2, RPL13, PCBP1, ACTN1, GTF3C1, ALDH3A2, ARHGAP17, ANXA4, CGN, NME2, HSDL2, SEPTIN9,
GRSF1, HARS2, STK38, PFKP, PIK3C2A, RPTN, TUBB4B, TEFM, RIMS2, NACA, TUBB3, COA6, YTHDF2, EIF3D, STK3, ZMYND11, KPNB1, NUP88, CRYBG1, EIF2AK4, PGAM2, HAT1, VTN, MARCKSL1, RPSA,
AGO3, YLPM1, DAZAP1, TMPO, UBAP2L, RPLP1, MAGED1, DOCK7, GFAP, RBM39, CTSA, GRB2, CDC42, RPP38, ACTA2, PCBD1, IGF2BP2, KYAT3, RAB3GAP2, DHX57, NKRF, MRPS26, CHD3, MRPS15, EHHADH,
EIF5A2, TPM4, HAX1, EXOSC1, DARS2, SNRPB, MYBBP1A, TAGLN2, AP2A1, RO60, PUS7, HSP90AB1, CALD1, VHL, RPL7L1, RECQL, ATIC, PLEC, HNRNPUL1, PATL1, GYS1, USP7, RRP12, IFI16, PLCD3,
FBL, CWC15, GTPBP1, SYMPK, RNMT, PPM1B, LIG3, ATP6V1G2, BUD23, HSPA7, EIF1AX, EIF3E, SEC24C, SDHB, RBM22, ARRB2, DDRGK1, SMARCAL1, SLC25A3, GPATCH4, EEF1G, TUT4, WDR45B, WDR77, KIFC1,
SLC3A2, NAP1L1, KRT77, RBMXL2, TMOD3, HNRNPH1, CNBP, CCT7, IQSEC1, CHUK, MYCBP2, RAMAC, ESR1, KCNAB2, SNRNP27, NMT1, IGKV1-5, RPL36AL, LRP4, TUBB1, TFAM, EIF3M, SMU1, POLR1C, ALB,
MRPL11, KRT82, ACTB, IGHM, AP2B1, KRT80, KANK2, MRPS11, RPS20, FEN1, RPS14, TAB1, UBL4A, CAND1, STBD1, NOC4L, TOP1, TSLIG2, DNAJB1, ZCCHC3, MYOCD, KHSRP, GMPPA, KRT17, AP3D1,
PRKCZ, MCM4, SEC11C, CCT5, RPS7, CNGA3, CDK3, RPL6, MLF2, ZFR, SMARCA4, ATAD3A, NEBL, NUDT16L1, PGK1, MYH7, TGM1, TTC21B, HSP90AA2P, BSN, KHDRBS1, SRSF6, LSM14A, NAA10, NAT10,
CHCHD1, HNRNPC, BEND5, CDKN2AIP, PYGL, SLTM, ACSM2B, YES1, OAT, GPI, IK, PGD, PTGES3, DHX15, DDX21, RPL7, ATP5PB, HDLBP, LSM4, PCBP2, YARS2, ZC3H18, LSM7, GTF2B, LLPH,
KRT3, NUSAP1, SPCS1, ISG20L2, AP3B2, DBR1, C18orf32, DNAJC7, XAB2, RPS28, RSL1D1, RANBP6, CELF2, HNRNPA2B1, MYL6, PRPF38B, HSPA1L, PABPC4, AHCY, PPP2CA, LARP1B, GABARAP, H2AC7, PYCR3, ARRB1,
TRIM29, CLIC1, U2AF2, EIF5B, TMEM160, ALDH9A1, POLR2A, PDIA6, SCAF11, CNTRL, MSH6, TRIM21, SLC27A2, RFC3, VPS35, RPS4Y1, CDK2AP1, MRPL12, DDX24, UBA52, POTEKP, NOP53, PLOD3, HSPA1B, RPL10L,
YWHAZ, TMEM214, LDHA, MAGT1, SRSF9, PFN1, PRPF6, PLK1, NEDD4, DDX6, EIF2S2, MATR3, RCC1, LEO1, DDOST, CDSN, SMC1A, PLRG1, CSTF3, LAMA5, KRT14, EBNA1BP2, H2AC21, ABT1, TRA2A,
GUCY2F, MRPS34, SNRPD1, CLNS1A, RPL18A, PUS1, PRKDC, RBM12, MRPL48, TIA1, HNRNPD, HSPA9, GABARAPL1, BCKDHA, TOX4, DSG1, FLCN, ASCC3, GPC4, TPI1, MICU2, PSMB6, KLHL12, YWHAG, LSM6,
TENM3, SNRPB2, RRS1, TARDBP, BAG4, CCT4, PDE4D, POLR1F, SNRPC, RRP1, SERPINB13, RPF2, EML4, DYNLL1, RPL23A, CPA1, DUT, VPS41, HSPH1, NUDT16, KRT1, PSMB5, PRH2, MYH7B, POLR1E,
PSMB2, LGMN, RUVBL2, ATP1A2, SEC16A, RPL35A, MTPN, H1-0, RCN1, SNRPA1, MSH3, DDX54, SURF6, RPL7A, STAU1, ZC3H11A, COPB1, MCCC2, RPL13A, CNN3, WDR18, CBX5, PDCD6, NOP2, H2BC1,
SMARCA5, LUC7L2, RASAL3, RAB11FIP5, ANK2, DDX23, CDK1, WDR26, KRT76, HSPD1, SUB1, EFTUD2, ARHGEF11, RBM12B, POFUT2, RPL31, UBC, RNASEH1, FAM234B, RPS19, PSMC2, MCM5, MDH2, RPN2, DPF2,
DHCR24, RPL17, NRCAM, PTBP1, LUC7L, ESYT1, EIF4B, BCLAF1, KRT31, AIFM1, RANBP2, PABPC1, ACADM, CALM1, PPIA, SDHA, GMDS, SF3B2, SRSF3, NCAPD3, NOP16, ACTBL2, PFN2, CWF19L2, RPA1,
YBX1, XPOT, QARS, MKI67, POP1, TDP1, ILF3, EXOSC2, S100A11, ME2, TIAL1, SUPT5H, LIN7C, EIF4H, EIF3C, RAB7A, THBS1, RPL27, SYNE1, POLR1G, SART1, TRIM45, SRSF10, TUBA1C, S100A16,
KPNA3, POLR2B, RFC5, GTPBP10, MAP1LC3A, ASF1B, RBM14, H2AC4, H2BC12L, TUBA1B, SNRPG, SEC11A, MED1, DOK6, PHF5A, TSLIG3B, ATP5F1D, RPS3, DDX20, ACTG2, HNRNPK, RBM10, POLR2D, ZC3HAV1L, SQSTM1,
NOP14, RAE1, HPRT1, CENPF, PUM3, RPS29, TMEM109, OFD1, DNAAF4, TRMT61A, AGL, PUF60, DGKG, EPB41L2, NARS2, CSTF2, NRIP1, ZCCHC8, RTRAF, SEC31B, MOV10, YWHAE, EPDR1, AZGP1, SPCS2,
H1-10, NUP210, YTHDF3, PRPH, SRPX, EIF3B, PKP3, STIP1, SERBP1, IQCB1, NCOA7, DDX5, EPRS1, MLLT1, GRPEL1, STK4, CALML5, SHMT2, DHX38, HDAC2, DDX46, MRPL9, SAFB2, PES1, VARS2,
RPL4, ATG3, THOC6, PSMC4, HKDC1, S100A10, DHX9, CACNA1A, PTCD3, RPA3, EEF1E1, ZNF326, PTCH2, TSN, CPNE1, MRPL18, SRSF2, KRT33B, RBM28, HSP90B1, SRPRA, RANGAP1, SENP3, PPP1CC, H3-4,
RPN1, HNRNPU, MPO, DYNC1H1, SMARCC2, THYN1, CDK4, RARS2, BYSL, C1QBP, MYLK2, RPS16, RPS10, FIP1L1, DRG1, SEPTIN2, MTAP, BAZ1A, KRT85, VMAC, RTCA, DENND3, WNK4, MSH2, APOBEC3C,
CEP250, CAMK2G, EXOSC3, SSB, AAK1, DSC2, MPP2, RPL37A, RPS6, UBA5, SEC13, POM121, BAG5, CEP76, KRT16, TRA2B, HNRNPLL, VCP, FXR2, UBB, F7, P4HA2, ACOT9, CCT6A, POLG,
PHB1, TRMT112, UHRF1, TUBB, PCMT1, LETM2, ERH, PRKAG1, MAP3K1, NME1, CFL1, LAMB1, SPTBN2, IARS1, TRPV4, PAK5, GTF3C2, ACAT1, NOP9, UBE2D1, MRPL15, KRT78, ZC3H4, SRRT, ARHGEF6,
FRMD5, FASN, ZC3H15, RPLP0, TFPI, CGGBP1, CLPX, UBR3, FCF1, NPM1, ANXA1, CCT3, PPP1CA, CIZ1, HSPB1, CSNK2B, SLX9, GCC2, RPS23, CAMK2D, PRMT5, CLTCL1, CTTN, H2BC7, ABCF1,
MAP3K14, RPL38, ZNF787, CKAP4, AQR, RPL10A, ATG4B, CWF19L1, SRSF4, CAPN1, PRKAA1, TSR2, SUPT16H, RPL26L1, SPIN3, TUBA3C, YWHAQ, LGALS3BP, TUBB4A, FASTKD2, LBR, ZNF512B, RPL30, MFAP4, ARHGEF12,
BUB3, DCXR, MPG, RCC2, EXOSC4, RPL18, HSP90AA1, TRIM25, MIF, EXOSC6, CCT2, POLR2H, MYH9, ITGA4, TMED10, H1-2, PNKP, SRPRB, CAPRIN1, ARR3, BCL2L2-PABPN1, POLD2, MIDEAS, LARP4B, FLNA,
EIF4G1, KRT6B, UBR5, WDR62, RPS12, SNU13, POLR2C

Gene list: RPS17
ribosomal protein S17. Ribosomes, the organelles that catalyze protein synthesis, consist of a small 40S subunit and a large 60S subunit. Together these subunits are composed of four RNA species and approximately 80 structurally distinct proteins. This gene encodes a ribosomal protein that is a component of the 40S subunit. The protein belongs to the S17E family of ribosomal proteins and is located in the cytoplasm. Mutations in this gene cause Diamond-Blackfan anemia 4. Alternative splicing of this gene results in multiple transcript variants. As is typical for genes encoding ribosomal proteins, there are multiple processed pseudogenes of this gene dispersed through the genome. [provided by RefSeq, Apr 2014] (NCBI Entrez Gene Database, 6218)
Link: http://www.ncbi.nlm.nih.gov/gene/6218
